palmitoyl hydrolase activity
Xenopus tropicalis, Gene Ontology annotations

Catalysis of a hydrolase reaction that removes a palmitoyl moiety from some substrate.

Identifier: GO:0098599
Parent terms: is a hydrolase activity
Child terms with annotated genes: palmitoyl-(protein) hydrolase activity (13)
Aspect: molecular function
Evidence codes: IBA biological aspect of ancestor; IEA electronic annotation

Genes annotated directly (2):
- ppt1 (palmitoyl-protein thioesterase 1): enables, IEA
- ppt2 (palmitoyl-protein thioesterase 2): enables, IBA

Further genes annotated to more specific terms (12):
- abhd10 (abhydrolase domain containing 10)
- abhd13 (abhydrolase domain containing 13)
- abhd17a (abhydrolase domain containing 17A)
- abhd17b (abhydrolase domain containing 17B)
- abhd17c (abhydrolase domain containing 17C)
- cln5 (CLN5, intracellular trafficking protein)
- desi1 (desumoylating isopeptidase 1)
- desi2 (desumoylating isopeptidase 2)
- desi2l (desumoylating isopeptidase 2 like)
- lypla1 (lysophospholipase 1)
- lypla2 (lysophospholipase 2)
- lyplal1 (lysophospholipase-like 1)
